Organism: Mus musculus
Source: Gene Ontology annotations
Aspect: molecular function
Evidence codes: IDA direct assay; IEA electronic annotation; IMP mutant phenotype; IPI physical interaction; ISO sequence orthology; ISS sequence or structural similarity

Genes annotated directly (12):
- Topbp1 (topoisomerase (DNA) II binding protein 1): enables, ISS; IEA; ISO
- Socs2 (suppressor of cytokine signaling 2): enables, IMP (has input Ghr) PMID:15690087; ISO
- Ank2 (ankyrin 2, brain): enables, ISO
- Peli2 (pellino 2): enables, ISS; ISO
- Ptpn6 (protein tyrosine phosphatase, non-receptor type 6): enables, IEA; ISO
- Socs7 (suppressor of cytokine signaling 7): enables, IDA (has input Dab1) PMID:24210661
- Plcg2 (phospholipase C, gamma 2): enables, IPI with Clnk PMID:10744659
- Ywhag (tyrosine 3-monooxygenase/tryptophan 5-monooxygenase activation protein, gamma polypeptide): enables, ISS; IEA; ISO
- Ank3 (ankyrin 3, epithelial): enables, ISO
- Vav1 (vav guanine nucleotide exchange factor 1): enables, IPI with Clnk PMID:10744659
- Nbn (nibrin): enables, ISS; IEA; ISO
- Lyn (Lyn proto-oncogene, Src family tyrosine kinase): enables, ISO

GO term: phosphorylation-dependent protein binding
Binding to a protein upon phosphorylation of the target protein.
Identifier: GO:0140031
Parent terms: is a modification-dependent protein binding
